Organism: Homo sapiens
Source: Enrichr library Rare Diseases GeneRIF Gene Lists
Set type: genes associated with a disease
Resource: https://www.ncbi.nlm.nih.gov/gene/about-generif

Genes (211):
ABCA1, ABCB1, ABCC5, ACHE, ACTA2, ACTR2, ADAMTSL1, ADCY10, AFAP1, AGER, AKT1, ANG, ANGPT1, ANGPT2, ANGPTL7, APEX1, APOE, ASB10, ATF6, ATG16L1, ATG2B, ATG5, ATOH7, ATXN2, B4GALT3,
BBS5, BDNF, BEST1, BMI1, CA1, CA2, CAPN5, CAT, CAV1, CAV2, CAV3, CCN2, CD36, CDC42, CDC7, CDH11, CDKN1A, CDKN2A, CDKN2B, CDKN2B-AS1, CHM, COL11A1, COL1A1, CP, CTNND1,
CXCL6, CYP1B1, CYP2C19, CYP46A1, CYSLTR1, DGCR8, EDN1, EDNRA, EFEMP1, ELAVL1, ELMO2, ENPP2, FAS, FBN1, FOXC1, FREM1, GAL, GAS7, GDF15, GJA8, GLIS3, GPX1, GRHL2, GSTM1, GSTT1,
HCN4, HES1, HLA-B, HMMR, HSPA4, HTR3C, HTR3D, IFIH1, IGF1R, IL10, IL1A, IL1B, IL37, IL6, ILK, LOX, LOXL1, LRP2, LTBP2, MAFA, MAP3K12, MAP3K13, MEG3, MEIS1, MIR143,
MIR145, MIR16-1, MIR182, MIR21, MIR26A1, MIR451A, MIR483, MIR93, MMP1, MMP12, MMP3, MMP9, MPP7, MTHFR, MTOR, MYOC, NDP, NECTIN1, NFE2L2, NFKB1, NGF, NOS3, NTRK1, OCRL, OGG1,
OLFM1, OLFM2, OPTN, OTX1, OTX2, PARL, PARP1, PAX6, PCMTD1, PDZD11, PGF, PIK3CA, PIK3R1, PITX2, PKDCC, PLEKHA7, PLXDC2, PON1, POU6F2, PPARG, PPP1CA, PPP2CA, PRDM5, PRG4, PTEN,
PTGDR, PTGER2, PTGFR, PTGS2, RAB3GAP1, RAB3GAP2, RAC1, RASAL1, RDH12, RHOA, RHOG, SELE, SIX1, SIX6, SLC1A1, SLC4A11, SLCO2A1, SMAD2, SMAD3, SMAD4, SNAP25, SP1, SPATA7, SQSTM1, STAT3,
SYVN1, TBK1, TEK, TGFB1, TGFB1I1, TGFB2, TGFBR1, TGFBR3, THBS1, TIAM1, TIE1, TIMP1, TIMP2, TIMP4, TLR2, TLR4, TMCO1, TMEM98, TNF, TNFRSF1A, TNFRSF1B, TP53, TP63, TRPV4, TSC1,
TSC2, TTR, TXNRD2, VDR, VEGFA, WDR36, WNT7B, WWTR1, XRCC1, YAP1, ZNF469

Gene list: Glaucoma iridogoniodysgenesia
